Phenotype: small molecule transport: increased (iron atom)
Species: Saccharomyces cerevisiae S288C
Database: Saccharomyces Genome Database phenotype annotations
Parent terms: is a small molecule transport: increased

Genes whose perturbation gives this phenotype (1):
- AFT1 (DNA-binding transcription factor AFT1): activation, classical genetics, iron-free, increase in ferrous iron uptake under conditions of iron deprivation that is not repressed by additi PMID:7720713
